Module: M16.79 Protein synthesis
Species: Homo sapiens
Database: BloodGen3 blood transcription modules
Module aggregate: A35
Method: co-expression across 16 blood transcriptome conditions

Genes (27):
MCU, LILRA5, SPTLC2, DBN1, SAT1, IFITM2, PYCARD, H2BC5, MTMR3, CASP4, CEBPB, DNAJB12, CNN2, CYRIB, ARHGEF40, IL10RB, DNAJC5, PTTG1IP, PITPNM2, CDS2, EXT1, CAPN3, MACROH2A1, GAPDH, MAFG,
PXN, RHOT1
